Breast Cancer, Familial (part 2 of 3)
Rattus norvegicus, Rat Genome Database disease ontology annotations

Identifier: DOID:9008952
Synonyms: familial cancer of breast
Parent terms: is a breast cancer
Child terms with annotated genes: Breast Cancer, Familial Male (1)
Evidence codes: ISO sequence orthology

Genes annotated directly: ISO from ClinVar, continued:
Asb7, Asb9, Ascc1, Ascc2, Ascc3, Asgr1, Asgr2, Ash1l, Ash2l, Asic3, Asic5, Asl, Asmt, Asmtl, Aspg, Asph, Asphd1, Asphd2, Aspscr1, Ass1, Aste1, Astn1, Atad2, Atad2b, Atad3a,
Atad5, Atat1, Atcay, Atf2, Atf6, Atf7ip2, Atg13, Atg16l1, Atg16l2, Atg2a, Atg2b, Atg3, Atg4a, Atg4b, Atg4c, Atg4d, Atg7, Atg9b, Atic, Atosa, Atp10a, Atp10d, Atp11a, Atp11b, Atp13a1,
Atp13a2, Atp13a3, Atp13a4, Atp13a5, Atp1a4, Atp1b1, Atp1b3, Atp1b4, Atp23, Atp2c2, Atp5f1b, Atp5f1c, Atp5mc2, Atp5mj, Atp5mj-ps1, Atp5pb, Atp6ap1, Atp6v0a1, Atp6v0a2, Atp6v0b, Atp6v0e2, Atp6v1b2, Atp6v1c1, Atp6v1c2, Atp6v1e1,
Atp6v1e2, Atp6v1h, Atp7a, Atp8a1, Atp8a2, Atp8b2, Atp8b3, Atp8b4, Atp9a, Atp9b, Atpaf1, Atrn, Atrx, Atxn10, Atxn2, Atxn2l, Atxn3, Atxn7l1, Atxn7l2, Atxn7l3, Auh, Aurka, Aurkb, Auts2, Aven,
Avl9, Avp, Avpi1, Awat2, Axdnd1, Axin1, Axin2, Axl, Azi2, Azin1, B2m, B3galnt1, B3gnt4, B4galnt1, B4galnt3, B4galnt4, B4galt1, Babam1, Babam2, Bace1, Bace2, Bach1, Bach2, Bag6, Baiap2,
Baiap2l2, Baiap3, Bak1, Banf1, Banp, Basp1, Bax, Baz1a, Baz1b, Baz2b, Bbof1, Bbs1, Bbs10, Bbs2, Bcar1, Bcar3, Bcas1, Bcat2, Bckdk, Bcl11b, Bcl2l11, Bcl3, Bclaf1, Bclaf3, Bcorl1,
Bcr, Bdp1, Becn1, Begain, Bend3, Bet1l, Bex1, Bex5l1, Bfar, Bfsp1, Bgn, Bicd1, Bicdl1, Bicra, Bid, Bik, Bin1, Bin3, Birc6, Birc7, Bkgd, Blm, Blmh, Bloc1s2, Bltp1,
Bltp2, Bltp3a, Bltp3b, Blvrb, Blzf1, Bmal1, Bmf, Bmp2, Bmp5, Bmpr1b, Bmpr2, Bnip1, Bnipl, Boc, Bod1, Bod1l1, Bok, Bop1, Bora, Bphl, Bpi, Bpifa1, Bpifa2, Bpifb1, Bpifb2,
Bptf, Brd2, Brd3, Brd4, Brd7, Brd8, Brdt, Bri3, Bricd5, Brme1, Brms1, Brms1l, Brox, Brpf1, Brpf3, Brs3, Brsk1, Brwd1, Bsg, Bsn, Bst1, Bst2, Btaf1, Btbd19, Btbd2,
Btbd3, Btbd8, Btf3, Btk, Btrc, Bub1, Bub1b, Bub3, Bud13, Bud23, Bzw2, C10h16orf89, C11h3orf52, C13h1orf105, C13h2orf76, C15h8orf58, C15h8orf74, C19h16orf46, C19h1orf198, C1galt1, C1h10orf143, C1h10orf88, C1h10orf90, C1h15orf40, C1h16orf54,
C1h19orf47, C1qbp, C1qtnf1, C1s, C2, C20h6orf89, C2cd2l, C2cd3, C2cd5, C2h1orf54, C2h4orf33, C2h5orf22, C3, C3h20orf96, C3h9orf78, C4h2orf42, C5, C5h9orf43, C7, C7h12orf42, C7h12orf54, C7h12orf56, C7h12orf75, C7h8orf33, C8g,
C9h2orf66, C9h2orf72, C9orf72, Ca12, Ca14, Ca2, Ca4, Cabin1, Cabp1, Cabyr, Cacfd1, Cachd1, Cacna1a, Cacna1b, Cacna1c, Cacna1d, Cacna1f, Cacna1g, Cacna1h, Cacna1s, Cacna2d2, Cacna2d3, Cacnb2, Cacnb3, Cacng4,
Cactin, Cacul1, Cadm1, Cadm2, Cadm4, Cadps2, Calb1, Calcoco2, Calhm2, Calml4, Caln1, Calr, Camk1d, Camk2b, Camkk1, Camkk2, Camkmt, Camp, Camsap1, Camsap2, Camsap3, Cand1, Cand2, Canx, Cap1,
Cap2, Capn1, Capn10, Capn13, Capn15, Capn2, Capn3, Capn5, Capn7, Capn8, Capn9, Caprin1, Caprin2, Caps2, Capza1, Capza2, Capzb, Card10, Card11, Card14, Card9, Carm1, Carmil1, Carmil2, Carmil3,
Carnmt1, Cars1, Casc3, Casd1, Caskin1, Caskin2, Casp1, Casp2, Casp3, Casp9, Casq1, Casq2, Cast, Casz1, Catsperb, Catsperd, Catspere, Catspert, Cbfa2t2, Cbfb, Cbl, Cblb, Cblc, Cbs, Cbx3,
Cbx7, Cby1, Cby2, Cc2d1b, Ccar1, Ccdc102a, Ccdc106, Ccdc112, Ccdc12, Ccdc120, Ccdc122, Ccdc124, Ccdc125, Ccdc13, Ccdc14, Ccdc141, Ccdc146, Ccdc149, Ccdc154, Ccdc159, Ccdc163, Ccdc170, Ccdc171, Ccdc172, Ccdc186,
Ccdc27, Ccdc3, Ccdc40, Ccdc51, Ccdc6, Ccdc61, Ccdc62, Ccdc66, Ccdc77, Ccdc7b, Ccdc82, Ccdc83, Ccdc85a, Ccdc88a, Ccdc88b, Ccdc9, Ccdc93, Ccdc9b, Cchcr1, Ccn4, Ccna2, Ccnb1, Ccnb2, Ccndbp1, Ccnf,
Ccng1, Ccng2, Ccnl1, Ccnl2, Ccnq, Ccnt2, Cct2, Cct3, Cct4, Cct6a, Cct6b, Cct7, Cct8, Cd101, Cd109, Cd151, Cd163, Cd164, Cd19, Cd1d1, Cd2, Cd22, Cd226, Cd244, Cd276,
Cd2ap, Cd2bp2, Cd300c, Cd33, Cd36, Cd40lg, Cd44, Cd46, Cd47, Cd6, Cd72, Cd79a, Cd80, Cd86, Cd99, Cda, Cdadc1, Cdc123, Cdc14a, Cdc14b, Cdc16, Cdc23, Cdc26, Cdc27, Cdc37,
Cdc37l1, Cdc42bpa, Cdc42bpb, Cdc42bpg, Cdc42ep1, Cdc45, Cdc50a, Cdc5l, Cdc6, Cdc73, Cdca2, Cdca3, Cdca7, Cdca8, Cdcp1, Cdh10, Cdh13, Cdh17, Cdh19, Cdh20, Cdh24, Cdh3, Cdh4, Cdh7, Cdhr2,
Cdhr3, Cdk1, Cdk11b, Cdk12, Cdk15, Cdk16, Cdk17, Cdk18, Cdk19, Cdk2, Cdk2ap1, Cdk5, Cdk5rap1, Cdk5rap2, Cdk5rap3, Cdk7, Cdk8, Cdkal1, Cdkl2, Cdkl4, Cdkn1b, Cdon, Cdr2l, Cds1, Cds2,
Cdyl, Cdyl2, Ceacam19, Cebpe, Cecr2, Cela1, Celf1, Celf2, Celf5, Celsr1, Celsr2, Celsr3, Cemip2, Cenpa, Cenpc, Cenpe, Cenpf, Cenpi, Cenpk, Cenpl, Cenpp, Cenpx, Cep120, Cep131, Cep162,
Cep170, Cep170b, Cep19, Cep192, Cep20, Cep295, Cep350, Cep41, Cep43, Cep55, Cep57, Cep57l1, Cep68, Cep70, Cep72, Cep89, Cep95, Cept1, Cercam, Cerk, Cers2, Cers5, Cetn2, Cetn3, Cfap126,
Cfap144, Cfap20, Cfap221, Cfap263, Cfap36, Cfap43, Cfap45, Cfap46, Cfap47, Cfap52, Cfap53, Cfap57, Cfap61, Cfap70, Cfap73, Cfap74, Cfap92, Cfdp1, Cfl1, Cgas, Cggbp1, Cgnl1, Cgref1, Cgrrf1, Chac1,
Chadl, Chaf1a, Chaf1b, Chchd2, Chchd2l2, Chchd4, Chchd6, Chchd7, Chd1, Chd2, Chd4, Chd6, Chd8, Chd9, Chdh, Cherp, Chfr, Chi3l1, Chit1, Chka, Chlsn, Chm, Chmp1a, Chmp2a, Chmp6,
Chmp7, Chn2, Chodl, Chordc1, Chpt1, Chrd, Chrdl1, Chrdl2, Chrna6, Chrnb1, Chrne, Chst1, Chst10, Chst11, Chst6, Chsy3, Chtf18, Chtop, Chuk, Ciao3, Ciapin1, Cibar2, Cidea, Cilk1, Cilp2,
Cimap2, Cimap3, Cimip2c, Cinp, Cirbp, Cirsr, Cit, Cited2, Ciz1, Ckap5, Clasp2, Clasrp, Clcn1, Clcn2, Clcn3, Clcn5, Clcn6, Clcnka, Cldn10, Clec12a, Clec16a, Clec18a, Clec19a, Clec2d, Clec4b2,
Clec4f, Clec5a, Clgn, Clhc1, Clic1, Clic4, Clic6, Clip1, Clip4, Clk3, Clmb, Clmn, Cln3, Clnk, Clptm1, Clptm1l, Clspn, Clstn1, Clstn2, Clstn3, Cltc, Cluh, Clul1, Cma1, Cmc2,
Cmc4, Cmip, Cmpk1, Cmss1, Cmtr1, Cmya5, Cnbp, Cndp2, Cnep1r1, Cnga4, Cngb1, Cnih1, Cnih4, Cnksr1, Cnksr2, Cnn2, Cnnm1, Cnnm3, Cnot1, Cnot10, Cnot12, Cnot3, Cnot6l, Cnot7, Cnot8,
Cntln, Cntn3, Cntnap1, Cntrl, Cntrob, Coa6, Coa8, Coasy, Cobl, Cobll1, Cog2, Cog3, Cog4, Cog5, Cog7, Cog8, Coil, Col11a1, Col14a1, Col15a1, Col16a1, Col17a1, Col18a1, Col20a1, Col22a1,
Col24a1, Col25a1, Col26a1, Col28a1, Col3a1, Col4a5, Col5a1, Col5a2, Col5a3, Col6a1, Colec11, Colgalt1, Colgalt2, Colq, Commd4, Commd5, Commd9, Comp, Cop1, Copa, Copb2, Cope, Copg1, Copg2, Cops3,
Cops4, Cops5, Cops7b, Cops8, Copz1, Coq10a, Coq10b, Coq2, Coq6, Coro1c, Coro6, Cotl1, Cox10, Cox15, Cox18, Cox5b, Cox6b1, Cox6c, Cox7a2, Coxfa4l3, Cp, Cpa4, Cpa5, Cpap, Cpeb3,
Cpeb4, Cpne1, Cpne3, Cpne4, Cpne5, Cpne7, Cpne8, Cpne9, Cpo, Cpox, Cpped1, Cps1, Cpsf1, Cpsf2, Cpsf3, Cpsf4l, Cpsf6, Cpt1a, Cptp, Cpvl, Cpxm2, Cr1l, Cr2, Crabp1, Cracd,
Cracdl, Cracr2b, Crat, Crb2, Crb3, Creb3, Creb3l1, Creb3l2, Creb3l4, Creb5, Crebbp, Crebrf, Creld2, Crem, Crhr2, Crip2, Crip3, Crisp1, Crispld1, Crispld2, Crlf3, Crls1, Crocc, Crot, Crtac1,
Crtam, Crtc1, Crtc2, Crybg1, Crybg2, Crybg3, Crygn, Cryl1, Cryz, Cryzl1, Csad, Cse1l, Csf1, Csf2ra, Csf3r, Csk, Csmd1, Csmd2, Csmd3, Csnk1a1, Csnk1g1, Csnk2a1, Csnk2a2, Cspg4, Cspg5,
Cspp1, Csrp2, Cst7, Cstf2, Cstpp1, Ctbp1, Ctc1, Ctcf, Ctcfl1, Ctdsp1, Cthrc1, Ctnnal1, Ctnnb1, Ctnnbl1, Ctnnd2, Ctps2, Ctr9, Ctsc, Ctsl, Ctsw, Ctsz, Cttn, Cttnbp2, Cttnbp2nl, Ctu2,
Cubn, Cul1, Cul2, Cul4a, Cul4b, Cul7, Cul9, Cutc, Cux1, Cux2, Cwc15, Cwc22, Cwc27, Cwf19l2, Cwh43, Cxadr, Cxcl1, Cxcl12, Cxcl14, Cxcl3, Cxxc1, Cyb561, Cyb561d1, Cyb5d2, Cyb5r1,
Cybb, Cyc1, Cycs, Cyfip1, Cyfip2, Cyp11a1, Cyp26a1, Cyp27a1, Cyp2a1, Cyp2a3, Cyp2c79, Cyp2j4, Cyp2s1, Cyp39a1, Cyp4b1, Cyp4f1, Cyp4f39, Cyp51, Cyren, Cyria, Cyrib, Cysltr1, Cyth2, Daam1, Dach1,
Dach2, Dad1, Dagla, Dalrd3, Dand5, Dapk1, Dapk2, Dapp1, Dars1, Dazap1, Dbf4b, Dbi, Dbn1, Dbnl, Dcaf11, Dcaf12l1, Dcaf13, Dcaf15, Dcaf6, Dcaf8, Dcakd, Dcdc1-ps1, Dcdc2a, Dck, Dclk2,
Dcp1a, Dcp2, Dcph1, Dcps, Dcst1, Dct, Dctn5, Dctn6, Dcun1d2, Dcun1d4, Dcx, Ddah2, Ddb1, Ddhd2, Ddias, Ddit4l, Ddr1, Ddx1, Ddx10, Ddx17, Ddx18, Ddx19b, Ddx20, Ddx21, Ddx24,
Ddx27, Ddx31, Ddx39a, Ddx3x, Ddx41, Ddx42, Ddx43, Ddx46, Ddx47, Ddx5, Ddx50, Ddx51, Ddx52, Ddx54, Ddx56, Ddx59, Ddx60, Deaf1, Decr1, Def6, Def8, Defb1, Dek, Dennd11, Dennd1a,
Dennd1b, Dennd2b, Dennd2d, Dennd3, Dennd4a, Dennd4b, Dennd4c, Dennd5b, Denr, Depdc1b, Dera, Derl1, Derl2, Des, Deup1, Dffb, Dgat2, Dgcr2, Dgcr8, Dgkb, Dgkd, Dgkg, Dgkh, Dgki, Dgkq,
Dgkz, Dglucy, Dguok, Dhdds, Dhfr, Dhrs13, Dhrs2, Dhrsx, Dhtkd1, Dhx30, Dhx34, Dhx36, Dhx37, Dhx38, Dhx40, Dhx57, Dhx58, Dhx8, Dhx9, Diablo, Diaph3, Dido1, Dimt1, Dip2a, Dip2b,
Dip2c, Dipk1b, Disp2, Disp3, Dkc1, Dkkl1, Dlec1, Dlg1, Dlg3, Dlg4, Dlg5, Dlgap4, Dlgap5, Dll4, Dlst, Dmap1, Dmd, Dmgdh, Dmkn, Dmpk, Dmrt3, Dmwd, Dmxl1, Dmxl2, Dnaaf1,
Dnaaf10, Dnaaf11, Dnaaf19, Dnaaf5, Dnaaf8, Dnaaf9, Dnah1, Dnah10, Dnah11, Dnah12, Dnah14, Dnah17, Dnah2, Dnah3, Dnah5, Dnah6, Dnah7, Dnah8, Dnai7, Dnaja2, Dnaja3, Dnaja4, Dnajb1, Dnajb12, Dnajb13,
Dnajc1, Dnajc10, Dnajc11, Dnajc15, Dnajc16, Dnajc17, Dnajc18, Dnajc21, Dnajc22, Dnajc4, Dnajc5g, Dnajc7, Dnajc8, Dnal4, Dnase1l1, Dnhd1, Dnlz, Dnmt3a, Dnmt3l, Dnpep, Dnttip1, Dock1, Dock10, Dock11, Dock2,
Dock3, Dock4, Dock5, Dock6, Dock8, Dock9, Dok1, Dok2, Dok3, Dolpp1, Donson, Dop1a, Dop1b, Dot1l, Dph2, Dph6, Dph7, Dpm3, Dpp10, Dpp3, Dpp4, Dpp7, Dpp8, Dpp9, Dpy19l1,
Dpy19l2, Dpy19l3, Dpy19l4, Dpysl4, Dqx1, Dr1, Dram1, Dram2, Draxin, Drc11, Drc2, Drc3, Drc7, Drc9, Drg1, Drosha, Dsc3, Dsg3, Dsn1, Dst, Dstn, Dstyk, Dtl, Dtnb, Dtnbp1,
Dtx1, Dtx3, Duox1, Dus1l, Dusp1, Dusp12, Dusp15, Dusp19, Dusp22, Dusp4, Dvl3, Dync1h1, Dync1i1, Dync1i2, Dync2h1, Dync2i1, Dync2li1, Dynll1, Dynll2, Dynlt3, Dyrk1a, Dyrk1b, Dzank1, Dzip1, Dzip3,
E2f1, E2f5, E2f6, E4f1, Eapp, Ebag9, Ebi3, Ebna1bp2, Ebp, Ecd, Ech1, Echs1, Eci1, Ecpas, Ecsit, Ect2, Ect2l, Eda, Edc4, Edem1, Edem3, Edf1, Ednra, Eef1a2, Eef1akmt3,
Eef1d, Eef1g, Eef2k, Eef2kmt, Eeig2, Eepd1, Efcab5, Efcc1, Efemp1, Efemp2, Efhc2, Efl1, Efna1, Efna5, Efnb3, Efr3a, Eftud2, Egf, Egfl7, Egflam, Egr1, Ehd3, Ehmt1, Eif1b, Eif2ak1,
Eif2ak2, Eif2ak4, Eif2b1, Eif2b2, Eif2b5, Eif2d, Eif2s3, Eif3a, Eif3b, Eif3i, Eif3k, Eif3l, Eif4a2, Eif4a3, Eif4b, Eif4e2, Eif4enif1, Eif4g2, Eif4g3, Eif5a, Eif5a2, Eif5b, Eif6, Eipr1, Elac2,
Elapor1, Elapor2, Elavl2, Elavl3, Ell, Elmo2, Eloc, Elovl1, Elovl5, Elp1, Elp2, Elp6, Emc10, Emc2, Emc3, Emc4, Emc9, Emcn, Eme1, Emg1, Emid1, Emilin1, Emilin2, Emilin3, Eml2,
Eml4, Eml6, Emsy, Enc1, Eno1, Eno3, Enosf1, Enpep, Ensa, Entpd2, Entpd4, Entpd5, Entpd6, Entpd7, Entpd8, Entrep1, Entrep3, Eny2, Eola1, Ep400, Epb41, Epb41l3, Epb41l4a, Epb41l4b, Epb41l5,
Epc1, Epg5, Epha1, Epha10, Epha2, Epha7, Epha8, Ephb1, Ephb3, Ephb6, Ephx2, Ephx3, Epn1, Epn2, Epn3, Epor, Eprs1, Eps15, Eps15l1, Eps8l1, Epsti1, Eral1, Erap1, Erbb3, Erbin,
Erc1, Ercc1, Ercc6, Ercc6l2, Ercc8, Erg, Erg28, Ergic2, Ergic3, Erh, Eri1, Eri2, Eri3, Erich1, Erich3, Erlin1, Ermp1, Ern1, Ero1a, Ero1b, Erp44, Errfi1, Esco1, Esf1, Espl1,
Esrp1, Ess2, Esyt1, Esyt2, Esyt3, Etf1, Etfbkmt, Etfdh, Etfrf1, Etl4, Etnk2, Etv1, Etv3l, Etv4, Etv5, Etv6, Evc, Evi5, Evpl, Exd1, Exoc1, Exoc2, Exoc3l2, Exoc4, Exoc5,
Exoc6, Exoc6b, Exog, Exosc10, Exosc2, Exosc9, Extl1, Extl3, Eya4, Ezh2, F10, F11r, F13a1, F2r, F3, F5, Fa2h, Faap20, Faap24, Fads1, Faf1, Faf2, Faim, Fam114a2, Fam117a,
Fam120b, Fam131a, Fam135a, Fam135b, Fam13a, Fam13b, Fam161a, Fam169a, Fam170a, Fam171b, Fam174b, Fam174c, Fam184a, Fam186a, Fam193a, Fam193b, Fam194c, Fam204a, Fam222a, Fam227b, Fam234a, Fam241b, Fam32a, Fam3a, Fam50a,
Fam53a, Fam81a, Fam81b, Fam91a1, Fam98c, Fanca, Fance, Fancl, Fank1, Far1, Farp1, Farp2, Fars2, Farsb, Fasn, Fastk, Fastkd1, Fat3, Fat4, Fbf1, Fbh1, Fbl, Fblim1, Fbln1, Fbn2,
Fbrsl1, Fbxl13, Fbxl15, Fbxl17, Fbxl19, Fbxl2, Fbxl20, Fbxo11, Fbxo15, Fbxo16, Fbxo17, Fbxo2, Fbxo21, Fbxo22, Fbxo25, Fbxo3, Fbxo31, Fbxo33, Fbxo38, Fbxo39, Fbxo4, Fbxo46, Fbxo5, Fbxo6, Fbxo8,
Fbxw10, Fbxw11, Fbxw5, Fbxw7, Fbxw8, Fcer1g, Fcf1, Fcgbp, Fcgr3a, Fcho1, Fcho2, Fchsd1, Fchsd2, Fcrl5, Fcsk, Fdcsp, Fdft1, Fdps, Fen1, Fer, Fermt2, Fermt3, Fez2, Fgd1, Fgd3,
Fgd5, Fgf18, Fgf8, Fgfr1, Fgfr2, Fgfr3, Fgfr4, Fhad1, Fhip1a, Fhip1b, Fhip2a, Fhip2b, Fhod1, Fhod3, Fig4, Figla, Firrm, Fiz1, Fkbp10, Fkbp15, Fkbp1b, Fkbp3, Fkbp5, Fkbp7, Flacc1,
Fli1, Flii, Flna, Flt1, Flt3, Flt4, Flvcr1, Flywch1, Fmn1, Fmn2, Fmnl1, Fmo3, Fmo4, Fmo5, Fmr1, Fn3krp, Fnbp1, Fnbp1l, Fnbp4, Fndc1, Fndc3a, Folh1, Folr2, Fos, Foxa1,
Foxj3, Foxk1, Foxk2, Foxn4, Foxp1, Foxp2, Foxp3, Fpgs, Frem1, Frg1, Frk, Frmd3, Frmd8, Frmpd2, Frrs1, Frs3, Fry, Fryl, Fscn3, Fsd1l, Fsip1, Fstl4, Ftcd, Ftl1, Ftsj1,
Ftsj3, Fubp3, Fuca1, Fundc2, Furin, Fut7, Fuz, Fxn, Fxr2, Fxyd3, Fyb1, Fyb2, Fyco1, Fyn, Fyttd1, Fzd3, Fzd6, Fzr1, G2e3, G3bp1, G3bp2, Gaa, Gabarap, Gabarapl1, Gabarapl2,
Gabbr1, Gabpa, Gabpb2, Gabrr3, Gad2, Gadd45a, Gak, Gal3st4, Gale, Galm, Galns, Galnt1, Galnt11, Galnt14, Galnt17, Galnt2, Galnt8, Galnt9, Galntl6, Ganab, Ganc, Gap43, Gapdh, Gapdhs, Gapvd1,
Garin1b, Garnl3, Garre1, Gars1, Gart, Gas2l3, Gas6, Gas7, Gask1a, Gask1b, Gata6, Gatad2b, Gatb, Gbf1, Gbp1, Gbp3, Gbp5, Gcat, Gcc2, Gcfc2, Gcn1, Gcnt3, Gdap1, Gdi1, Gdpd1,
Gdpd3, Gdpd5, Gem, Gemin5, Gemin6, Gen1, Get4, Gfer, Gfi1, Gfm2, Gfpt1, Gfpt2, Gfra1, Gfra3, Gga1, Gga2, Gga3, Ggct, Ggcx, Ghitm, Gid4, Gigyf1, Gimap6, Ginm1, Gins1,
Gins2, Gipc1, Gipr, Git2, Gja5, Gk, Gkap1, Glb1, Glb1l2, Gldn, Glg1, Gli1, Glis1, Glis2, Glis3, Glmp, Glod4, Glp1r, Glra3, Glrx, Glt8d1, Glt8d2, Glud1, Glyatl3, Glyctk,
Glyr1, Gmcl1, Gmds, Gmeb1, Gmnn, Gmpr, Gmpr2, Gmps, Gna14, Gna15, Gnaq, Gnas, Gnb4, Gne, Gng2, Gnl1, Gnl2, Gnl3, Gnl3l, Gnpnat1, Gnptab, Gnptg, Gnrh1, Gns, Golga1,
Golga2, Golga3, Golga4, Golgb1, Golm1, Golm2, Golt1a, Golt1b, Gon4l, Gosr1, Gp2, Gpaa1, Gpatch1, Gpatch2l, Gpatch3, Gpatch4, Gpbp1, Gpbp1l1, Gpc1, Gpc4, Gpc6, Gpcpd1, Gpi, Gpkow, Gpld1,
Gpm6a, Gpnmb, Gpr107, Gpr108, Gpr132, Gpr143, Gpr157, Gpr161, Gpr35, Gpr37, Gpr63, Gprc5b, Gps1, Gps2, Gpt, Gpx1, Gramd1a, Gramd1b, Gramd1c, Gramd2b, Gramd4, Grb14, Grcc10, Greb1, Grhl1,
Grhl2, Gria3, Grik1, Grik5, Gripap1, Grk3, Grk4, Grk5, Grk6, Grm2, Grm3, Grm5, Grm8, Grn, Grsf1, Grwd1, Gsap, Gsdmc, Gse1, Gsk3a, Gstm5, Gsto2, Gstp1, Gstt1, Gstz1,
Gtf2a2, Gtf2b, Gtf2e1, Gtf2e2, Gtf2h1, Gtf2h3, Gtf2h4, Gtf2ird1, Gtf3a, Gtf3c1, Gtf3c2, Gtf3c3, Gtf3c6, Gtpbp1, Gtpbp10, Gtpbp3, Gtpbp4, Gtpbp8, Guca1b, Gucy1a1, Gucy1b1, Gucy2c, Guk1, Gulp1, Gyg1,
Gys1, Gzmf, H2az1, H2az2, H6pd, Hacd3, Hace1, Hacl1, Hacl2, Hagh, Hal, Hapln3, Hars2, Haus1, Haus2, Haus5, Haus6, Haus7, Haus8, Havcr1, Hbp1, Hbs1l, Hcfc1r1, Hcfc2, Hck,
Hcls1, Hcn2, Hcn3, Hcrtr1, Hdac1, Hdac10, Hdac11, Hdac3, Hdac4, Hdac5, Hdac6, Hdac7, Hdac9, Hdc, Hdgfl2, Hdgfl3, Hdlbp, Hdx, Heatr1, Heatr5a, Heatr5b, Heatr6, Hectd1, Hectd4, Helq,
Helz, Helz2, Hemk2, Heph, Herc2, Herc3, Herpud1, Hexb, Hexd, Hgfac, Hgh1, Hgsnat, Hhat, Hhip, Hhipl1, Hhla2, Hibadh, Hibch, Hid1, Hif1an, Higd1a, Hint1, Hint3, Hip1, Hip1r,
Hipk2, Hipk3, Hipk4, Hira, Hirip3, Hivep2, Hjurp, Hk2, Hlf, Hltf, Hm13, Hmbox1, Hmbs, Hmcn1, Hmg20a, Hmga1, Hmgb1, Hmgcs2, Hmgn3, Hmgn5, Hmgxb3, Hmox2, Hnrnpa2b1, Hnrnpa3, Hnrnpab,
Hnrnpc, Hnrnpm, Hnrnpr, Hnrnpu, Hnrnpul1, Homer2, Homez, Hook1, Hook2, Hook3, Hormad1, Hoxa3, Hoxc12, Hoxc8, Hoxd9, Hp1bp3, Hps3, Hps4, Hps5, Hpx, Hr, Hrc, Hrg, Hrk, Hrob,
Hs2st1, Hs3st1, Hscb, Hsd17b11, Hsd17b12, Hsd17b14, Hsd17b2, Hsd17b4, Hsd17b6, Hsd17b7, Hsd3b7, Hsdl2, Hsf2, Hsh2d, Hsp90aa1, Hsp90b1, Hspa12a, Hspa14, Hspa4, Hspa5, Hspa8, Hspa9, Hspd1, Hsph1, Htatip2,
Htra4, Htt, Hydin, Hykk, Hyou1, Iah1, Iars1, Iars2, Iba57, Ibsp, Ibtk, Ica1l, Icam1, Icam2, Icam5, Ice1, Ice2, Icoslg, Id1, Id4, Ide, Idh2, Idh3a, Idh3g, Ido2,
Idua, Iffo1, Ifi27l2a, Ifi44l, Ifih1, Ifitm3, Ifnar1, Ifngr2, Ifnlr1, Ifrd1, Ift122, Ift20, Ift25, Ift46, Ift52, Ift56, Ift57, Ift74, Ift81, Ift88, Iftap, Igdcc3, Igdcc4, Igf1r, Igf2bp2,
Igf2bp3, Igf2r, Igfbp3, Igfbp5, Igfn1, Igsf1, Igsf3, Igsf8, Igsf9, Ik, Ikbke, Ikzf1, Ikzf2, Ikzf5, Il10, Il11ra1, Il12rb2, Il13ra1, Il15ra, Il16, Il17rd, Il18bp, Il1a, Il1r1, Il1r2,
Il1rl2, Il1rn, Il2ra, Il31ra, Il33, Il34, Il3ra, Il4r, Il6st, Il7r, Il9r, Ilf3, Ilkap, Immt, Imp4, Impa1, Impa2, Impact, Impdh2, Incenp, Ing4, Ino80, Ino80c, Inpp4a, Inpp4b,
Inpp5a, Inpp5b, Inppl1, Insig2, Insl6, Insr, Ints1, Ints10, Ints11, Ints13, Ints2, Ints3, Ints4, Ints6l, Ints7, Ints8, Ints9, Intu, Ip6k2, Ipo5, Ipo7, Ipo9, Iqcb1, Iqce, Iqch,
Iqgap1, Iqgap2, Iqgap3, Iqsec1, Irak1, Irak4, Ireb2, Irf2, Irf3, Irf4, Irf5, Irf9, Irx1, Itga11, Itga2, Itga3, Itga8, Itga9, Itgad, Itgae, Itgam, Itgav, Itgax, Itgb1bp1, Itgb2,
Itgb4, Itgb6, Itgb8, Itgbl1, Itih2, Itih6, Itm2b, Itm2c, Itpa, Itpk1, Itpkc, Itpr2, Itpr3, Itprid2, Itsn1, Iws1, Iyd, Izumo4, Jag1, Jak1, Jak3, Jakmip1, Jakmip3, Jam2, Jarid2,
Jcad, Jdp2, Jhy, Jmjd1c, Jmjd8, Jpt1, Jpt2, Jrk, Jtb, Jup, Kalrn, Kank2, Kank4, Kansl1l, Kansl3, Kat14, Kat2a, Kat2b, Kat7, Kat8, Katna1, Katnal2, Katnb1, Kcnab1, Kcnc2,
Kcne3, Kcnh2, Kcnip3, Kcnk10, Kcnk6, Kcnmb3, Kcnq3, Kcns3, Kcp, Kctd13, Kctd17, Kctd18, Kctd3, Kctd5, Kdelr1, Kdelr3, Kdm1a, Kdm2a, Kdm2b, Kdm3a, Kdm3b, Kdm4a, Kdm4c, Kdm5a, Kdm5c,
Kdm6a, Kdr, Khdc4, Khdrbs1, Khdrbs3, Khk, Khnyn, Khsrp, Kiaa0040, Kiaa0319, Kiaa0586, Kiaa0825, Kiaa0930, Kiaa1191, Kiaa1549, Kiaa1614, Kiaa1755, Kiaa2012, Kif11, Kif12, Kif13a, Kif13b, Kif14, Kif15, Kif16b,
Kif17, Kif18b, Kif1a, Kif1b, Kif20a, Kif20b, Kif21a, Kif23, Kif26b, Kif27, Kif2a, Kif2c, Kif3a, Kif3c, Kif4a, Kif5b, Kif7, Kif9, Kifap3, Kifbp, Kifc1, Kifc2, Kifc3, Kin, Kiss1r,
Kit, Kiz, Klc1, Klc3, Klf12, Klf16, Klf17, Klf3, Klf4, Klf8, Klhdc10, Klhdc2, Klhdc3, Klhdc4, Klhl17, Klhl18, Klhl2, Klhl20, Klhl24, Klhl26, Klhl38, Klhl4, Klhl5, Klhl8, Klk5,
Klk6, Klrb1a, Klrc1, Klrd1, Klrg1, Kmo, Kmt2c, Kmt2e, Kmt5c, Knop1, Kntc1, Kpna2, Kpna3, Kpna4, Kpna5, Kpna6, Kpnb1, Kremen1, Kri1, Krr1, Krt17, Krt18, Krt19, Krt23, Krt7,
Krt75, Krt77, Ksr2, Ktn1, Kxd1, Kyat3, L3mbtl1, L3mbtl2, L3mbtl4, Lad1, Lama1, Lama3, Lamb1, Lamb2, Lamb3, Lamc1, Lamc2, Lamc3, Lamp2, Lamp5, Lancl2, Lap3, Laptm4a, Laptm4b, Large1,
Large2, Larp1, Larp1b, Larp4b, Larp7, Lars2, Las1l, Lasp1, Lats1, Layn, Lbr, Lclat1, Lcn2, Lcn6, Lcp1, Ldah, Ldhd, Ldlrad1, Ldlrad3, Ldlrap1, Lef1, Lekr1, Lemd2, Leng1, Leng8,
Leo1, Lepr, Leprotl1, Letm1, Lgals12, Lgals3, Lgals3bp, Lgals5, Lgals8, Lgalsl, Lgi1, Lgmn, Lgr5, Lhfpl6, Lhx6, Lhx9, Lifr, Lig1, Lig3, Lilrb4, Limch1, Limk1, Limk2, Lin37, Lin7b,
Lin9, Lingo2, Liph, Lipi, Lipj, Lipk, Lipn, Lipt2, Llgl1, Llgl2, Lman2, Lmbr1, Lmbr1l, Lmcd1, Lmf1, Lmf2, Lmna, Lmnb1, Lmntd2, Lmo7, Lmtk2, Lmtk3, Lnpep, Lnpk, LOC102547287,
LOC120103107, LOC130046242, Lonrf2, Loxl1, Loxl4, Lpcat1, Lpcat2, Lpin2, Lpin3, Lpp, Lrch1, Lrch4, Lrig1, Lrig2, Lrig3, Lrmda, Lrp1b, Lrp2, Lrp3, Lrp5, Lrrc1, Lrrc15, Lrrc23, Lrrc27, Lrrc28,
Lrrc32, Lrrc34, Lrrc36, Lrrc37a, Lrrc39, Lrrc40, Lrrc42, Lrrc43, Lrrc45, Lrrc46, Lrrc49, Lrrc57, Lrrc73, Lrrc74b, Lrrc8c, Lrrfip1, Lrrfip2, Lrrk1, Lrrk2, Lrrn2, Lrsam1, Lsg1, Lsm1, Lsm2, Lsm3,
Lsm5, Lsp1, Lsr, Lss, Lta, Lta4h, Ltbp3, Ltbp4, Ltc4s, Ltf, Ltk, Ltv1, Luc7l1, Luzp2, Lvrn, Ly6e, Ly6k, Ly86, Ly9, Lyar, Lyn, Lypd2, Lypd3, Lypd5, Lypd6b,
Lyplal1, Lyrm1, Lysmd3, Lyst, Lzts1, Lzts3, M1ap, Macf1, Maco1, Macrod1, Macroh2a2, Mad1l1, Mad2l2, Madcam1, Maged1, Magi1, Magi2, Magi3, Magix, Magt1, Mamdc4, Man1b1, Man1c1, Man2a2, Man2c1,
Mansc4, Map1b, Map1s, Map2, Map2k1, Map2k2, Map2k4, Map2k5, Map2k7, Map3k1, Map3k11, Map3k12, Map3k2, Map3k4, Map3k8, Map3k9, Map4k1, Map4k2, Map4k3, Map4k4, Map4k5, Map6, Map7, Map7d3, Mapda,
Mapk11, Mapk12, Mapk14, Mapk15, Mapk1ip1l, Mapk3, Mapk8, Mapk8ip2, Mapk8ip3, Mapkap1, Mapkapk5, Mapkbp1, Mapre2, Mapt, Marchf1, Marchf10, Marchf6, Marf1, Mark1, Mark2, Mark3, Mark4, Marveld3, Mast2, Mast3,
Mast4, Mat2b, Matcap1, Matcap2, Matk, Matn2, Matn4, Mau2, Mbd1, Mbd2, Mbd4, Mbd6, Mbnl1, Mboat2, Mboat7, Mbtd1, Mbtps1, Mbtps2, Mcam, Mccc1, Mccc2, Mcf2l, Mcl1, Mcm10, Mcm3ap,
Mcm6, Mcm7, Mcm8, Mcm9, Mcmdc2, Mcoln1, Mcoln2, Mcoln3, Mctp1, Mctp2, Mcub, Mdfi, Mdga1, Mdh1b, Mdn1, Me2, Meaf6, Meak7, Mecom, Med1, Med10, Med12, Med12l, Med13, Med13l,
Med14, Med15, Med16, Med23, Med24, Med25, Med26, Med27, Med6, Med8, Mef2a, Mef2c, Mef2d, Mefv, Meg3, Megf10, Megf6, Megf8, Meikin, Meis2, Meis3, Melk, Meltf, Memo1, Mest,
Metap1, Metap1d, Metap2, Metrn, Mettl13, Mettl14, Mettl15, Mettl17, Mettl22, Mettl25, Mettl4, Mettl5, Mettl6, Mettl8, Mex3a, Mex3b, Mfap1a, Mfap2, Mfhas1, Mfn1, Mfng, Mfsd1, Mfsd11, Mfsd12, Mfsd2a,
Mga, Mgam, Mgat4a, Mgat4b, Mgat5, Mgat5b, Mgp, Mgrn1, Mgst3, Mia2, Mib1, Mib2, Mical1, Mical2, Micall2, Micu2, Micu3, Mid1ip1, Mideas, Mier2, Mif4gd, Miip, Mill2, Mindy1, Mindy3,
Mink1, Minpp1, Mios, Mipep, Mipol1, Mis18bp1, Miso1, Mkks, Mkln1, Mknk2, Mkrn1, Mks1, Mlc1, Mlec, Mlf1, Mlkl, Mllt1, Mllt10, Mllt3, Mlph, Mlx, Mmaa, Mmd, Mmp1, Mmp11,
Mmp16, Mmp2, Mmp28, Mmp8, Mmrn2, Mmut, Mnat1, Mnd1, Mnmip1, Mob2, Mob3a, Mob3b, Mog, Mogs, Mok, Morc2, Morc3, Morc4, Morn1, Morn2, Morn3, Morn4, Mosmo, Mospd3, Mov10,
Mov10l1, Mpc1, Mpdu1, Mpdz, Mphosph10, Mphosph8, Mphosph9, Mpnd, Mpp1, Mpp2, Mpp3, Mpp4, Mpped2, Mpzl1, Mr1, Mras, Mrc2, Mre11, Mreg, Mrnip, Mroh1, Mroh6, Mroh9, Mrpl1, Mrpl13,
Mrpl15, Mrpl19, Mrpl27, Mrpl28, Mrpl3, Mrpl30, Mrpl35, Mrpl39, Mrpl4, Mrpl42, Mrpl44, Mrpl47, Mrpl48, Mrpl49, Mrpl51, Mrpl52, Mrpl9, Mrps11, Mrps12, Mrps18b, Mrps27, Mrps30, Mrps5, Mrs2, Mrtfa,
Mrto4, Ms4a14, Ms4a15, Ms4a2, Msh4, Msi1, Msl3, Msl3l2, Msln, Msmb, Msr1, Msrb1, Mst1, Mta1, Mta2, Mta3, Mtbp, Mtcl1, Mtcl2, Mterf3, Mtf1, Mtfr2, Mtg2, Mthfd1, Mthfd1l,
Mthfd2, Mtif2, Mtif3, Mtm1, Mtmr1, Mtmr11, Mtmr14, Mtmr2, Mtmr3, Mtmr4, Mtor, Mtrex, Mtrr, Mtss1, Mtss2, Mttp, Mtus1, Mtx1, Mtx2, Muc1, Muc16, Muc2, Muc4, Muc5b, Mug6,
Mul1, Mvb12b, Mvk, Mx1, Mxra8, Myadm, Myb, Mybbp1a, Mybl2, Mybpc2, Mybph, Myc, Mycbp2, Mycbpap, Mycl, Myct1, Myg1, Myh10, Myh13, Myh15, Myh3, Myh7b, Myl12a, Myl7, Mylk4,
Myo10, Myo15a, Myo15b, Myo18a, Myo18b, Myo1b, Myo1c, Myo1e, Myo1h, Myo3a, Myo3b, Myo5a, Myo5b, Myo5c, Myo6, Myo7b, Myo9a, Myo9b, Myocd, Myof, Myom2, Myom3, Myrf, Mysm1, Myt1l,
N4bp1, Naa10, Naa15, Naa16, Naa25, Naa30, Naa40, Naalad2, Naaladl2, Nabp2, Naca, Nacc1, Nae1, Naf1, Nagk, Nagpa, Naif1, Naip6, Nalcn, Nampt, Nap1l1, Nap1l4, Napb, Napg, Napsa,
Narf, Nars1, Nars2, Nasp, Nat10, Nat2, Nav3, Naxd, Nbas, Nbea, Nbeal2, Ncam2, Ncan, Ncapd2, Ncapd3, Ncaph, Ncaph2, Ncbp1, Nccrp1, Ncf1, Ncf2, Nckap1, Nckap1l, Nckap5, Nckipsd,
Ncln, Ncoa1, Ncoa2, Ncoa3, Ncoa4, Ncoa6, Ncor2, Ndc1, Ndc80, Ndor1, Ndrg2, Ndrg3, Ndst1, Ndufa1, Ndufa13, Ndufab1, Ndufaf6, Ndufb1, Ndufb2, Ndufb4, Ndufs6, Ndufv2, Nebl, Necab2, Necap1,
Necap2, Nectin2, Nectin4, Nedd1, Nedd4, Nedd4l, Nek10, Nek11, Nek2, Nek3, Nek9, Nelfa, Nelfcd, Nell2, Nemf, Nemp1, Net1, Neto1, Neto2, Neurl4, Nexn, Nf2, Nfasc, Nfat5, Nfe2l3
